Organism: Canis lupus familiaris
Source: Gene Ontology annotations
Aspect: molecular function
Evidence codes: IEA electronic annotation

Genes annotated directly (1):
- SLC6A2 (solute carrier family 6 member 2): enables, IEA

GO term: neurotransmitter:sodium symporter activity
Enables the transfer of a solute or solutes from one side of a membrane to the other according to the reaction: neurotransmitter(out) + Na+(out) = neurotransmitter(in) + Na+(in).
Identifier: GO:0005328
Synonyms: sodium/neurotransmitter symporter activity
Parent terms: is a neurotransmitter transmembrane transporter activity; is a solute:sodium symporter activity
